# phosphatidic acid binding

Organism: Drosophila melanogaster
Source: Gene Ontology annotations
Aspect: molecular function
Evidence codes: IBA biological aspect of ancestor; IDA direct assay

Binding to phosphatidic acid, any of a class of glycerol phosphate in which both the remaining hydroxyl groups of the glycerol moiety are esterified with fatty acids.

Genes annotated directly (7):
- Ttd14 (TRPL translocation defect 14): enables, IDA PMID:26509977; IBA
- rdgB (retinal degeneration B): enables, IDA PMID:22822086; IDA PMID:26203165
- baz (bazooka): enables, IDA PMID:22833561
- sau (sauron): enables, IDA PMID:24786584
- ptc (patched): enables, IDA PMID:37847757
- smo (smoothened): enables, IDA PMID:37847757
- dsh (dishevelled): enables, IDA PMID:19234454

Identifier: GO:0070300
Synonyms: phosphatidate binding
Parent terms: is a phospholipid binding; is a anion binding
